# ABarapaapap

Organism: Caenorhabditis elegans
Source: WormBase anatomy annotations

embryonic cell

Genes expressed here (3):
- egl-18 (Putative transcription factor egl-18): WBPaper00004833
- elt-6 (Transcription factor elt-6): WBPaper00004833
- hcp-3 (Histone H3-like centromeric protein hcp-3): uncertain, WBPaper00005281

Identifier: WBbt:0006589
Parent terms: is a apoptotic cell; is a embryonic cell
